Organism: Mus musculus
Source: Gene Ontology annotations
Aspect: molecular function
Evidence codes: IEA electronic annotation; ISO sequence orthology

Genes annotated directly (2):
- Tap1 (transporter 1, ATP-binding cassette, sub-family B (MDR/TAP)): enables, ISO; IEA
- Tapbp (TAP binding protein): enables, IEA; ISO

Genes annotated directly: enables, ISO (17):
- H2-M2 (histocompatibility 2, M region locus 2)
- H2-M3 (histocompatibility 2, M region locus 3)
- H2-Q7 (histocompatibility 2, Q region locus 7)
- H2-Q4 (histocompatibility 2, Q region locus 4)
- H2-T23 (histocompatibility 2, T region locus 23)
- H2-Q10 (histocompatibility 2, Q region locus 10)
- H2-Q6 (histocompatibility 2, Q region locus 6)
- H2-M10.1 (histocompatibility 2, M region locus 10.1)
- H2-M10.2 (histocompatibility 2, M region locus 10.2)
- H2-M10.4 (histocompatibility 2, M region locus 10.4)
- H2-Q8 (histocompatibility 2, Q region locus 8)
- H2-Q1 (histocompatibility 2, Q region locus 1)
- H2-K1 (histocompatibility 2, K1, K region)
- Tap2 (transporter 2, ATP-binding cassette, sub-family B (MDR/TAP))
- H2-D1 (histocompatibility 2, D region locus 1)
- H2-L (histocompatibility 2, D region locus L)
- H2-Q2 (histocompatibility 2, Q region locus 2)

GO term: TAP2 binding
Binding to the TAP2 subunit of TAP (transporter associated with antigen processing) protein.
Identifier: GO:0046979
Parent terms: is a TAP binding
